Organism: Candida dubliniensis CD36
Source: Gene Ontology annotations
Aspect: molecular function
Evidence codes: IEA electronic annotation

Genes annotated directly (2):
- CD36_00870 (uncharacterized protein): enables, IEA
- CD36_16250 (epsin): enables, IEA

GO term: phosphatidylinositol-4,5-bisphosphate binding
Binding to phosphatidylinositol-4,5-bisphosphate, a derivative of phosphatidylinositol in which the inositol ring is phosphorylated at the 4' and 5' positions.
Identifier: GO:0005546
Synonyms: 1-phosphatidyl-1D-myo-inositol 4,5-bisphosphate binding; phosphatidylinositol 4,5-bisphosphate binding; PtdIns(4,5)P2 binding
Parent terms: is a phosphatidylinositol phosphate binding; is a phosphatidylinositol bisphosphate binding
